Organism: Homo sapiens
Source: DisGeNET, all sources
Class: Disease or Syndrome

Score below 0.1, mostly text-mined (9):
- CCL5 (C-C motif chemokine ligand 5)
- CD14 (CD14 molecule)
- RNASE3 (ribonuclease A family member 3)
- TLR4 (toll like receptor 4)
- SCGB1A1 (secretoglobin family 1A member 1)
- TLR6 (toll like receptor 6)
- POSTN (periostin)
- CYSLTR1 (cysteinyl leukotriene receptor 1)
- ZNF248 (zinc finger protein 248)

Disease: Late onset asthma
UMLS: C0264413
